GO term: plasma membrane protein complex
Species: Arabidopsis thaliana
Database: Gene Ontology annotations
Description: Any protein complex that is part of the plasma membrane.
Identifier: GO:0098797
Parent terms: is a membrane protein complex; part of plasma membrane
Child terms with annotated genes: heterotrimeric G-protein complex (8); AP-2 adaptor complex (4); clathrin coat of coated pit (9); TAT protein transport complex (4); ATP-binding cassette (ABC) transporter complex (1); gamma-secretase complex (4); plasma membrane signaling receptor complex (1)
Aspect: cellular component
Evidence codes: IDA direct assay; IEA electronic annotation

Genes annotated directly (2):
- AT1G47830 (SNARE-like superfamily protein): part of, IEA
- ATPI4K ALPHA (Phosphatidylinositol 3- and 4-kinase family protein): part of, IDA PMID:34010411

Further genes annotated to more specific terms (26):
AT2G31440, XLG1, YMF16, ABCI14, GP ALPHA 1, PS2, AT5G09310, AT2G20760, alpha-ADR, AGG3, PS1, AT5G28750, AT14A, CLC2, XLG3, AT3G51890, AGB1, XLG2, AT3G11130, AGG2, APG2, GG1, AT5G22780, AT3G08530, AT5G46630,
HCF106
